SNORD83B (Homo sapiens): relations recorded in curated interaction databases

SNORD83B interacts with RNA18S5 (IntAct) [PMID 27184079]; RNA28S5 (IntAct) [PMID 27184079]; TRIM25 (BioGRID) [PMID 29117863].